Organism: Homo sapiens
Source: Harmonizome dataset TargetScan Predicted Nonconserved microRNA Targets
Set type: microRNA
Association: target gene-microRNA associations predicted using nonconserved miRNA seed sequences
Measurement: association by computational motif search

Genes (817):
SPINK4, SLC45A2, ZNF548, EEF2KMT, KLF15, ZNF594, LIMS3, HOXA7, MRTO4, OR10W1, ERG, ADORA1, USP42, RPL28, NAP1L3, MUC5B, FAM86C1P, ACCSL, NRAP, AHNAK, C10orf71, RAB5A, MLKL, NPC1L1, NFX1,
GPR156, IQGAP1, LAMTOR4, OSBP2, LOC100132146, PRXL2B, RNF20, MXD3, LIMS4, TAOK2, ARL2BP, DOCK5, ZNF20, MTCL2, DAP, TIMM8A, TNC, JMJD8, GIN1, DCAF12L1, ROMO1, FAM86B1, ZNF551, IRF5, ENOSF1,
KRT5, SLC38A12, FCF1, SND1, PRKAR2A, TPD52L1, ROR1, CLDND1, TTL, MPZL2, BRK1, NOL3, ABCF1, ADGRG3, PJA2, PCDHGA5, PCDHGC4, MIR9-1HG, PCDHGA1, PCDHGA6, PCDHGA7, CRABP2, PCDHGA3, AMACR, PCDHGC3,
ADRA1A, HRH1, ANPEP, PCDHGB2, PCDHGA8, PCDHGA2, PCDHGA4, ZNF18, IRF2, TM2D3, ZSCAN18, TCEA3, PCDHGB6, PKLR, UBAP1, GRK5, PCDHGA10, DCDC1, ARHGEF39, PCDHGB4, SLC29A2, PCDHGB1, TEX44, PUF60, COL5A3,
PCDHGB7, LCP1, APRT, PCDHGB5, HDAC6, LMF2, TTLL6, CNTNAP5, ILDR1, CDKAL1, APLN, BHMT2, MARVELD3, AAGAB, PCDHGA11, PAX7, PCDHGA12, FGF1, PCDHGB3, RPP38-DT, TMPRSS3, TRAIP, ACSS2, DCANP1, VAMP1,
PCDHGC5, KLHL21, CHMP7, STAC2, PCDHGA9, TTC7B, MAF1, FBH1, HDAC11, BABAM1, AIPL1, SLC2A8, B3GALT4, NOL9, TNFSF8, FAM221B, ALX3, L1CAM, SPSB1, EDAR, SYN2, C11orf86, PFDN1, TM2D2, SHB,
PAGR1, HLA-G, MID1, KRT78, CCDC85C, PBXIP1, RPIA, ZNF672, ST6GALNAC2, ZNF132, NCOR1, PARN, DHX34, ACRBP, COXFA4L2, SLC4A1, PPP3R2, ABR, LTA, CPTP, PSMC3IP, CD80, GRM2, HES6, LENEP,
MICB, SDC3, STPG1, MARVELD1, RAVER1, SELENOS, FUT1, ERMAP, VWA2, PPIL2, GLYR1, L3MBTL2, ANKRD24, G6PC1, BMP8B, BOD1L1, DIDO1, GDAP1L1, PTGER1, SNX19, ATF3, AGPAT2, TARBP2, CIMAP1D, CHRNB2,
USP39, EEFSEC, PYCR1, TNFSF14, PUDP, TRIL, TMC7, CD180, NME3, SLC46A1, AKT1S1, ZNF155, EXOSC2, AEBP1, XXYLT1, POLR2A, SCUBE1, GGACT, RBM20, VMA12, UBA1, SAMD11, CATSPERG, CSF1, COL6A2,
SNED1, EDF1, SPR, LMF1, ALOXE3, SLC32A1, MYH11, LTK, P2RX5, TMEM43, TMCC3, ANKS1B, ZBTB7C, CBX2, DRC7, ARVCF, GIPC3, ZNF136, LRRC46, CAPN5, PPP1R13B, JADE1, PGK1, CLEC4G, ERCC2,
ZC3HAV1, GNB5, ADCYAP1R1, PTPN7, HNRNPUL1, IL1R1, TGFBR3, ARAP3, RBPMS, WDR7, ADAMTS2, PIF1, TREM2, PNPLA5, C22orf23, APBB2, PKIG, UPF2, JADE2, WDR18, CDK19, GFAP, ZNF418, ATP8B1, RPS6KA1,
CAMKK2, SEPSECS, SYNGR1, ACTMAP, TRAPPC9, KIF1A, YWHAH-AS1, POFUT1, TIPE2, PROM2, PCLAF, LSM2, KLK7, HDGF, TPSD1, GTF3C5, ITSN1, SMYD4, PRAF2, SEMA7A, CTNS, HSPB6, FFAR2, HMGCS2, MEN1,
TRIM62, SLC8A2, UTP11, PTPRCAP, CRYBG1, CCDC13, PCDHB11, KMT2B, TRMT61A, POLR1A, ZNF345, CYP26B1, TLX1, DHRS11, ACACA, RAB35, TMEM92, GTF3C3, REX1BD, RCVRN, ARHGAP6, DNAI1, SLC2A6, CLDN18, PRCC,
ALX4, KAZN, FAM110B, GLB1L2, ZNF821, ANKRD34A, SLC34A1, CABLES1, TMEM86B, TOR1A, GAMT, PNKD, SLC18A3, PRODH, ZNF74, FAM194C, STRA6, UBASH3A, G6PD, CDH5, NUDT16L1, NID1, MED24, PARP3, ARHGAP42,
PSME3IP1, CDC25B, GPAT2, VDR, RMND5B, IL17RE, MLST8, PER1, ETV3, ATP2A3, C19orf25, PAX8, TGFA, BRAT1, ARHGAP20, SUSD4, KCNE4, WFIKKN2, EPB41L2, NUBP2, PLEKHB1, PDE4B, PSAPL1, APPL2, KRTAP10-2,
BCAN, DUSP9, YDJC, KRT71, CDR2L, TRPC7, NMNAT2, MAU2, HOXC9, CSF3R, MS4A10, GDF6, PTTG1IP, SGSH, MYOZ3, ZNF319, ARID3B, GSK3A, NECAB3, TRIM28, DBF4B, ZNF578, SACK1G, TJAP1, TCF7L1,
OVOL1, VPS4A, FOXRED2, MYT1, LOXL2, PPIF, ARL6IP4, TRPM3, SLC28A1, DNAJC11, PCYT2, NRL, KRTAP10-9, ACVRL1, GREB1, WBP4, SGO1, HAS3, COL1A1, CYB5R3, PKM, PTPN9, TMEM255A, COX10, PRKACA,
UPK2, CABIN1, BEGAIN, SMIM5, KCNJ13, TRPV6, MPRIP, MAP6D1, POU2F3, VSTM4, PPP2R5B, CAND2, PRSS38, TLE5, WDR86, GRB2, ABHD14B, WHAMM, GPA33, CMTM4, CELF4, MOSPD3, PRSS8, SBF2, LILRB4,
CAPN15, C1QL1, PTP4A3, CARINH, CLIP3, WHRN, MRM1, RING1, LY6E, SELL, ELFN1, RBM10, C11orf21, LYNX1, TMEM234, FAM170B, ACVR1B, MADD, TENT5A, WDTC1, CRCT1, EGFR, AKAP13, RTL8A, SLC1A3,
BARHL1, E2F4, PARVG, MIDN, PPIE, CTCF, PLCD3, IFITM10, PXN, PRR9, ALDH3A1, RBBP8NL, GATAD2B, SLC29A4, COMT, MICOS10-NBL1, AXIN1, COL2A1, RTEL1, WDR91, MDGA1, MAP2K7, SEC14L5, TRAF1, ZFR2,
FBXO45, TMEM52, PMM2, TMEM74B, NBL1, TYK2, LRRC4B, PRAM1, SLC9B2, FUS, RCN3, HIRA, AMMECR1L, TRPV3, CHRNE, CLDN3, SLC24A4, NCAPH2, OLFML2A, REXO1, DES, CALML6, PPP4R1, PAFAH2, TLN1,
AGRN, TRIP13, BTRC, HDAC5, NAA60, SPOCK2, BRSK2, ZMIZ1, STKLD1, TIMM22, SLC6A9, SLC12A4, ALPK3, AK2, ZNF253, BBC3, ALDH3B1, VAX1, ZFP14, HLA-DRA, ZNF180, FAIM2, KCNIP1, GLIS2, SPPL2B,
SLC7A1, PGAP3, BRF1, MYO1C, ABLIM2, NKIRAS2, AAMP, NR2C2, HAND1, ENGASE, ZC3H7B, SYNDIG1L, PCGF3, REEP2, TFE3, MFAP4, HTRA3, IGDCC4, TOMM34, IPPK, HS1BP3, PLEKHH1, RBL1, PLXNB3, MGRN1,
CRTC1, SHANK3, HLA-E, DNMT3A, YKT6, PDK2, SLC17A9, ACE, FGF19, PALM2AKAP2, CBLN3, ARHGAP1, SYPL2, PAPLN, DRC4, UQCR11, SCN5A, P2RY2, SEC61A1, MIEF2, KRTAP5-9, SLC39A11, GPKOW, SLC38A3, AMPD2,
SLCO2B1, LRCH1, VSIR, TMEM178B, ITGB4, EIF2S3, STK38, CCL1, TSPYL1, KCMF1, TXN2, UBALD1, WNT7B, PACS1, MMP25, CBX7, NCCRP1, NDUFA6, MOBP, MAB21L3, CDCP1, ZNF626, DCAF7, DPY19L2, GATA5,
LRAT, SCN4A, ZNRF3, GPR37L1, FCER1G, EFNB3, RAI1, TMEM97, SRD5A1, TNFRSF14, SPTBN5, LCA5, BCL2L13, CRHR1, CASKIN2, HGH1, CNP, RTL4, IGLL1, WASHC4, FBXO48, SCD5, BCL6, GINS2, DIPK1B,
SHROOM4, SDHAF2, CAPN6, CERS1, PSMD9, KDELR2, MRPL57, CLEC16A, AGTR2, CD6, CDCP2, CD7, PRX, TBC1D5, RAD23A, ISX, DNAJB5, IL17C, PGAP6, SCG5, SON, TRAF6, FMNL1, FTO, ENG,
GRIK3, SDC1, PTK6, MECP2, MFAP1, CD164L2, MYL12A, NAP1L4, USP50, E2F1, RGL2, ISM2, TNFAIP1, ATP6V0D2, SFXN1, SSTR5, PATJ, CLDN19, OPTC, RIPOR2, RFLNB, HOXB1, GPSM3, SAMD10, KLHL25,
STAT3, SDK1, ARFIP2, GIT2, CILK1, GPHA2, SLC25A37, ELFN2, PPP1R17, SFXN5, CPLX3, SEMA4C, PLAC9, KCNIP3, SPNS2, DOK7, RNF38, ITIH4, PLD6, TNS4, PLA2G2F, GPR39, NAPB, SCN2B, NTRK2,
NAT16, LIN54, AAK1, HMGXB4, TMPRSS13, CABP7, PLEC, CAPN13, ARHGEF40, PHKB, KCNA6, FADS2, JPH3, DDX10, GOLGA3, LIMK2, SLA2, C1RL, EGLN1, NGFR, TCF23, NATD1, PDGFRB, CASP14, TMEM41A,
PIK3R6, ITGBL1, MYD88, SLC5A5, HEY1, C11orf68, RAB6B, FBXL19, CIITA, MLX, ARF1, PKDCC, TUBGCP4, TMIE, FKBP5, NKG7, SLC25A11, KIF13A, LMX1B, ATP13A1, TAL1, LPL, TMEM63A, TMEM164, GFI1,
PANX2, PPP1R15B, TPM4, SIRT2, DPP9, KRT85, TOM1L2, KCTD9, POU2F2, MBLAC1, TINAGL1, FAM216B, LRTOMT, UAP1L1, RUSF1, ALS2CL, ANKRD23, C19orf44, CELF2, PROSER3, TMEM178A, SACK1C, C11orf58, KXD1, SLC22A5,
TMEM129, ASB14, CIAO1, SLCO3A1, OPN5, CACNA1B, ABCF2, PTP4A1, RAC2, PHLDA2, VAV2, ITIH6, TESPA1, TEN1, NUP210, ZNF623, ARFGAP2

Set: hsa-miR-4492
Link: http://www.targetscan.org/cgi-bin/targetscan/vert_70/targetscan.cgi?mirg=hsa-miR-4492
